Organism: Sus scrofa
Source: Gene Ontology annotations
Aspect: biological process
Evidence codes: IBA biological aspect of ancestor; IEA electronic annotation; ISS sequence or structural similarity

Genes annotated directly (3):
- CNGB1 (cyclic nucleotide gated channel subunit beta 1): involved in, IBA
- SLC28A2 (solute carrier family 28 member 2): involved in, IBA
- SOD1 (superoxide dismutase 1): involved in, ISS

Genes annotated directly: involved in, IEA (6):
CDH3 POC1B RPE65 TULP1 CRB2 WHRN

Further genes annotated to more specific terms (19):
ADGRV1 BBS1 BBS10 BBS12 CDHR1 CIB2 CLRN1 DCLK2 DRAM2 IQCB1 NPHP3 NXNL1 NXNL2 PROM1 RP1 SLC2A1 SPATA7 USH1G USP45

GO term: retina homeostasis
A tissue homeostatic process involved in the maintenance of an internal equilibrium within the retina of the eye, including control of cellular proliferation and death and control of metabolic function.
Identifier: GO:0001895
Parent terms: is a tissue homeostasis
Child terms with annotated genes: photoreceptor cell maintenance (20)
